3-Methoxyapigenin
Homo sapiens, DSigDB

Evidence: ChEMBL activity

Targets (6):
- BAZ2B (bromodomain adjacent to zinc finger domain 2B): Potency 19952.6 nM
- KDM4A (lysine demethylase 4A): Potency 22387.2 nM
- POLB (DNA polymerase beta): Potency 3162.3 nM
- APEX1 (apurinic/apyrimidinic endodeoxyribonuclease 1): Potency 2818.4 nM
- RECQL (RecQ like helicase): Potency 14125.4 nM
- MCL1 (MCL1 apoptosis regulator, BCL2 family member): IC50 5405.0 nM
